Organism: Gallus gallus
Source: Gene Ontology annotations
Aspect: molecular function
Evidence codes: IEA electronic annotation

Genes annotated directly (2):
- MBLAC2 (metallo-beta-lactamase domain containing 2): enables, IEA
- ACOT8 (acyl-CoA thioesterase 8): enables, IEA

GO term: medium-chain fatty acyl-CoA hydrolase activity
Catalysis of the reaction: a medium-chain fatty acyl-CoA + H2O = a medium-chain fatty acid + CoA + H+. A medium-chain fatty acid has an aliphatic tail containing 6 to 12 carbons.
Identifier: GO:0052815
Parent terms: is a fatty acyl-CoA hydrolase activity
